Organism: Caenorhabditis elegans
Source: TF2DNA, genes with a predicted binding site upstream (part 3 of 3)

Predicted targets, continued:
spc-2 spch-1 spcs-1 spcs-2 spd-3 spd-5 spdl-1 spds-1 spe-12 spe-21 spe-27 spe-29 spe-38 spe-43 spe-44 spe-46 spe-48 spe-49 spe-5 spe-51 spe-57 spe-58 spex-3 spg-7 sph-1
sphk-1 spi-1 spi-3 spi-4 spig-1 spig-10 spig-11 spig-13 spig-15 spig-16 spig-17 spig-4 spig-7 spig-9 spin-1 spin-2 spin-4 spo-11 spon-1 spp-1 spp-12 spp-15 spp-18 spp-19 spp-20
spp-21 spp-24 spp-25 spp-30 spp-31 spp-7 spp-9 spr-1 spr-2 spr-4 spsp-1 sptf-1 sptl-1 spv-1 sqd-1 sql-1 sqr-1 sqrd-1 sqst-1 sqst-3 sqst-4 sqt-1 sqt-2 sqt-3 sqv-8
sra-10 sra-11 sra-13 sra-14 sra-17 sra-2 sra-20 sra-21 sra-22 sra-23 sra-25 sra-28 sra-3 sra-30 sra-31 sra-32 sra-34 sra-36 sra-39 sra-4 sra-8 sra-9 srab-1 srab-10 srab-14
srab-18 srab-20 srab-21 srab-22 srab-23 srab-24 srab-25 srab-4 srab-6 srab-7 srb-16 srb-17 srb-19 srb-2 srb-3 srb-7 srb-8 srb-9 srbc-1 srbc-10 srbc-11 srbc-12 srbc-13 srbc-14 srbc-15
srbc-16 srbc-17 srbc-19 srbc-21 srbc-22 srbc-23 srbc-24 srbc-25 srbc-26 srbc-27 srbc-29 srbc-3 srbc-33 srbc-34 srbc-36 srbc-37 srbc-38 srbc-39 srbc-40 srbc-42 srbc-45 srbc-48 srbc-5 srbc-51 srbc-54
srbc-56 srbc-57 srbc-58 srbc-60 srbc-61 srbc-63 srbc-64 srbc-65 srbc-66 srbc-67 srbc-7 srbc-71 srbc-75 srbc-76 srbc-77 srbc-79 srbc-82 src-2 srd-1 srd-12 srd-15 srd-16 srd-17 srd-18 srd-2
srd-20 srd-25 srd-27 srd-28 srd-29 srd-3 srd-34 srd-36 srd-38 srd-41 srd-42 srd-45 srd-46 srd-47 srd-5 srd-51 srd-53 srd-54 srd-56 srd-58 srd-59 srd-61 srd-65 srd-67 srd-68
srd-69 srd-7 srd-70 srd-74 srd-75 srd-8 srdf-2.1 srdh-1 sre-1 sre-11 sre-12 sre-13 sre-14 sre-16 sre-19 sre-2 sre-20 sre-22 sre-24 sre-26 sre-27 sre-30 sre-33 sre-35 sre-36
sre-39 sre-4 sre-40 sre-43 sre-46 sre-47 sre-48 sre-50 sre-52 sre-55 sre-8 sre-9 srf-3 srfb-1 srg-1 srg-11 srg-13 srg-14 srg-19 srg-20 srg-21 srg-23 srg-24 srg-25 srg-26
srg-27 srg-29 srg-30 srg-32 srg-36 srg-39 srg-40 srg-41 srg-42 srg-45 srg-48 srg-51 srg-53 srg-54 srg-55 srg-56 srg-58 srg-59 srg-60 srg-65 srg-66 srg-67 srg-69 srg-7 srg-9
srgp-1 srh-1 srh-10 srh-102 srh-104 srh-105 srh-109 srh-111 srh-112 srh-115 srh-118 srh-119 srh-122 srh-125 srh-127 srh-128 srh-130 srh-133 srh-135 srh-136 srh-138 srh-139 srh-140 srh-141 srh-145
srh-147 srh-148 srh-15 srh-16 srh-166 srh-169 srh-17 srh-171 srh-172 srh-173 srh-178 srh-182 srh-183 srh-186 srh-187 srh-192 srh-193 srh-194 srh-195 srh-2 srh-20 srh-201 srh-203 srh-204 srh-207
srh-208 srh-209 srh-210 srh-211 srh-212 srh-213 srh-214 srh-215 srh-216 srh-217 srh-222 srh-223 srh-228 srh-231 srh-235 srh-239 srh-24 srh-240 srh-241 srh-243 srh-245 srh-246 srh-247 srh-250 srh-251
srh-257 srh-258 srh-261 srh-264 srh-266 srh-269 srh-271 srh-272 srh-276 srh-278 srh-279 srh-281 srh-286 srh-287 srh-288 srh-290 srh-292 srh-296 srh-297 srh-298 srh-299 srh-300 srh-304 srh-305 srh-308
srh-31 srh-32 srh-34 srh-35 srh-38 srh-39 srh-4 srh-42 srh-44 srh-45 srh-46 srh-49 srh-50 srh-51 srh-52 srh-57 srh-59 srh-60 srh-61 srh-68 srh-69 srh-70 srh-72 srh-75 srh-77
srh-78 srh-79 srh-8 srh-80 srh-82 srh-83 srh-87 srh-88 srh-89 srh-95 srh-97 srh-98 srh-99 sri-11 sri-13 sri-14 sri-15 sri-16 sri-17 sri-18 sri-19 sri-2 sri-20 sri-24 sri-26
sri-30 sri-33 sri-34 sri-36 sri-37 sri-39 sri-40 sri-46 sri-47 sri-48 sri-50 sri-54 sri-57 sri-6 sri-65 sri-66 sri-67 sri-7 sri-70 sri-73 sri-74 sri-78 sri-9 srj-16 srj-21
srj-23 srj-32 srj-33 srj-38 srj-49 srj-57 srj-6 srj-8 srlf-12 srlf-15 srlf-2 srlf-26 srlf-30 srlf-32 srlf-33 srlf-6 srlf-7 srm-1 srm-2 srm-4 srm-5 srm-6 srn-1 sro-1 srp-1
srp-5 srpa-68 srr-1 srr-6 srr-7 srsx-11 srsx-12 srsx-13 srsx-14 srsx-16 srsx-17 srsx-18 srsx-19 srsx-2 srsx-21 srsx-22 srsx-24 srsx-26 srsx-29 srsx-30 srsx-31 srsx-32 srsx-35 srsx-40 srsx-6
srsx-7 srsx-8 srsx-9 srsy-1 srsy-2 srt-11 srt-13 srt-15 srt-17 srt-28 srt-32 srt-33 srt-34 srt-37 srt-38 srt-4 srt-44 srt-45 srt-49 srt-5 srt-52 srt-53 srt-54 srt-55 srt-56
srt-59 srt-6 srt-61 srt-62 srt-65 srt-71 srt-73 srt-74 srt-8 srtx-1 sru-1 sru-11 sru-13 sru-15 sru-18 sru-19 sru-2 sru-20 sru-21 sru-22 sru-24 sru-25 sru-26 sru-27 sru-29
sru-3 sru-30 sru-33 sru-35 sru-36 sru-37 sru-4 sru-42 sru-44 sru-45 sru-47 sru-6 srv-10 srv-12 srv-13 srv-15 srv-19 srv-2 srv-21 srv-22 srv-26 srv-3 srv-30 srv-31 srv-32
srv-34 srv-6 srv-7 srv-8 srv-9 srw-10 srw-100 srw-101 srw-102 srw-107 srw-108 srw-111 srw-118 srw-122 srw-124 srw-132 srw-133 srw-137 srw-138 srw-14 srw-140 srw-141 srw-142 srw-144 srw-145
srw-15 srw-16 srw-17 srw-2 srw-20 srw-21 srw-22 srw-24 srw-29 srw-3 srw-30 srw-31 srw-32 srw-33 srw-34 srw-35 srw-39 srw-40 srw-41 srw-43 srw-48 srw-54 srw-55 srw-56 srw-57
srw-58 srw-6 srw-60 srw-61 srw-62 srw-66 srw-67 srw-68 srw-71 srw-72 srw-73 srw-75 srw-76 srw-79 srw-8 srw-82 srw-83 srw-84 srw-85 srw-86 srw-88 srw-89 srw-9 srw-91 srw-95
srw-96 srw-98 srx-10 srx-104 srx-108 srx-110 srx-111 srx-112 srx-115 srx-116 srx-118 srx-120 srx-121 srx-122 srx-128 srx-13 srx-130 srx-131 srx-133 srx-134 srx-135 srx-136 srx-17 srx-18 srx-20
srx-21 srx-22 srx-23 srx-26 srx-32 srx-33 srx-34 srx-35 srx-36 srx-38 srx-39 srx-42 srx-46 srx-47 srx-48 srx-5 srx-50 srx-55 srx-59 srx-60 srx-62 srx-65 srx-67 srx-73 srx-74
srx-76 srx-77 srx-80 srx-82 srx-85 srx-86 srx-88 srx-89 srx-9 srx-90 srx-92 srx-95 srx-96 srx-97 srxa-12 srxa-13 srxa-16 srxa-18 srxa-19 srxa-6 srxa-9 srz-100 srz-101 srz-102 srz-103
srz-105 srz-11 srz-12 srz-13 srz-14 srz-15 srz-16 srz-19 srz-20 srz-24 srz-29 srz-3 srz-31 srz-32 srz-37 srz-4 srz-42 srz-43 srz-47 srz-48 srz-53 srz-60 srz-64 srz-72 srz-75
srz-76 srz-79 srz-83 srz-85 srz-90 srz-94 srz-95 srz-97 srz-99 ssb-1 ssp-10 ssp-11 ssp-34 ssp-36 ssp-9 ssu-1 ssu-2 sta-1 stam-1 stau-1 stc-1 stdh-1 stdh-2 sth-1 stim-1
stip-1 stl-1 sto-1 sto-2 sto-4 sto-6 str-101 str-102 str-109 str-112 str-114 str-115 str-118 str-119 str-122 str-123 str-124 str-125 str-129 str-130 str-136 str-139 str-14 str-141 str-143
str-144 str-145 str-146 str-148 str-149 str-15 str-151 str-153 str-154 str-156 str-158 str-159 str-160 str-162 str-165 str-166 str-169 str-170 str-172 str-173 str-177 str-178 str-18 str-180 str-181
str-187 str-188 str-190 str-200 str-204 str-205 str-206 str-207 str-209 str-217 str-220 str-221 str-223 str-224 str-225 str-226 str-229 str-23 str-230 str-231 str-232 str-240 str-243 str-244 str-245
str-250 str-252 str-254 str-258 str-260 str-262 str-263 str-264 str-267 str-28 str-33 str-38 str-39 str-4 str-41 str-45 str-46 str-47 str-48 str-55 str-56 str-6 str-61 str-64 str-66
str-7 str-71 str-79 str-81 str-82 str-83 str-84 str-86 str-87 str-90 str-92 str-93 str-94 str-96 str-99 strl-1 strm-1 strt-10 strt-7 stt-3 sucg-1 suds-3 suex-2 suf-1 sul-1
sul-2 sul-3 sulp-1 sulp-3 sulp-4 sulp-6 sumv-2 sun-1 suox-1 sup-17 sup-18 sup-26 sup-35 sup-46 sups-1 sur-2 suro-1 sut-1 sut-2 sut-6 svct-1 svh-1 swah-1 swan-1 swan-2
swd-2.1 swip-10 swm-1 swp-1 swsn-3 swsn-9 swt-1 swt-3 swt-5 syd-2 syd-9 sydn-1 syf-1 syf-3 sygl-1 sym-4 symk-1 syp-1 syp-2 syp-5 syp-6 sysm-1 syx-17 syx-3 syx-4
szy-2 szy-4 szy-5 T01B7.13 T01B7.5 T01C3.11 T01C3.2 T01C4.8 T01D1.5 T01D1.7 T01D1.8 T01D3.3 T01D3.6 T01G5.8 T01G6.10 T01H3.5 T02B11.6 T02B11.8 T02B11.9 T02C5.1 T02D1.4 T02E1.2 T02E1.8 T02E9.5 T02G5.11
T02G5.14 T02G5.15 T02G5.4 T02G6.2 T02G6.3 T02H6.1 T02H6.10 T02H6.4 T02H6.8 T03D3.5 T03F1.11 T03F1.12 T03F6.10 T03F6.3 T03F6.4 T03F6.6 T03F6.7 T03F7.5 T03F7.6 T04A11.1 T04A11.2 T04A11.4 T04A11.5 T04A6.1 T04A6.2
T04A8.7 T04A8.8 T04B2.7 T04B2.8 T04C12.1 T04C12.11 T04C12.7 T04C12.9 T04C9.1 T04D1.2 T04F3.1 T04F8.7 T04G9.6 T04H1.5 T05A1.5 T05A12.6 T05A7.1 T05A7.11 T05A7.7 T05A8.6 T05A8.8 T05B4.12 T05B4.13 T05B4.4 T05B4.8
T05B4.9 T05C1.2 T05C1.5 T05C12.11 T05C12.4 T05C12.8 T05D4.2 T05E12.3 T05E12.6 T05E12.8 T05E12.9 T05E7.1 T05E7.4 T05F1.4 T05F1.7 T05F1.8 T05F1.9 T05H10.8 T05H4.15 T05H4.4 T06A10.106 T06A10.2 T06C12.14 T06C12.9 T06D10.3
T06D8.2 T06D8.9 T06E6.1 T06E6.15 T06F4.1 T06F4.3 T06G6.4 T06H11.5 T07A5.1 T07A5.7 T07C12.10 T07D10.3 T07D3.4 T07E3.2 T07F10.3 T07F10.5 T07F12.2 T07F8.1 T07F8.4 T07G12.2 T07G12.8 T07H3.7 T07H6.4 T08A9.13 T08B1.4
T08B2.11 T08B2.15 T08B2.4 T08B6.1 T08D10.3 T08D10.4 T08D10.5 T08D2.2 T08D2.5 T08E11.1 T08E11.8 T08G2.2 T08G3.11 T08G3.13 T08G5.1 T08G5.15 T08G5.7 T08G5.9 T09A5.14 T09A5.15 T09B4.3 T09B4.5 T09B4.8 T09B9.3 T09D3.3
T09D3.9 T09E11.10 T09E11.12 T09E11.3 T09E11.6 T09E8.4 T09F3.4 T09F5.1 T09F5.10 T09F5.20 T10B10.8 T10B10.9 T10B11.5 T10B11.8 T10B5.2 T10B5.7 T10B9.14 T10C6.10 T10C6.16 T10C6.6 T10C6.7 T10D4.1 T10E9.1 T10E9.2 T10E9.6
T10E9.8 T10G3.2 T10G3.3 T10G3.4 T10H10.2 T10H4.4 T11B7.1 T11F8.1 T11F8.2 T11F8.4 T11F9.1 T11F9.22 T11G6.5 T12A2.5 T12A7.2 T12A7.6 T12A7.7 T12B5.14 T12B5.15 T12D8.5 T12G3.2 T13A10.1 T13B5.9 T13C5.10 T13C5.3
T13C5.7 T13C5.9 T13F2.2 T13F2.4 T13F3.4 T13F3.9 T13G4.1 T13G4.4 T13H5.1 T14B4.1 T14B4.5 T14E8.2 T14F9.2 T14G11.1 T14G12.11 T14G12.6 T14G8.2 T14G8.4 T15B12.1 T15B7.1 T15B7.10 T15B7.14 T15D6.8 T15H9.4 T15H9.5
T16A1.5 T16D1.1 T16G1.2 T16G1.4 T16G1.5 T16G12.1 T16G12.10 T16G12.7 T17H7.7 T18D3.1 T18D3.9 T19A6.4 T19B10.12 T19B10.2 T19B10.5 T19C3.5 T19C3.6 T19C4.1 T19C4.5 T19D12.10 T19D12.6 T19D12.9 T19D7.5 T19E7.6 T19H12.6
T19H5.6 T19H5.7 T20B12.3 T20B6.2 T20D3.6 T20D4.11 T20D4.3 T20D4.4 T20D4.8 T20D4.9 T20F10.2 T20F10.5 T20F5.4 T20F5.7 T20F7.3 T20G5.8 T20G5.9 T20H9.6 T21B10.4 T21B4.15 T21C9.11 T21C9.9 T21D12.12 T21D9.2 T21E3.2
T21E8.6 T21G5.1 T22B11.3 T22B2.1 T22B2.2 T22B2.3 T22B7.7 T22B7.8 T22C1.11 T22C1.5 T22C1.6 T22C8.1 T22C8.6 T22D1.17 T22D1.18 T22D1.2 T22D1.3 T22D1.6 T22F3.2 T22F3.7 T22F7.1 T22F7.3 T22F7.4 T22G5.1 T23B12.6
T23B3.1 T23B3.2 T23B3.5 T23B3.6 T23B5.3 T23B5.4 T23B7.2 T23D5.3 T23D8.3 T23E1.2 T23E1.3 T23F1.3 T23F2.2 T23F2.4 T23F2.5 T23F4.2 T23F6.2 T23F6.3 T23G11.7 T23G4.127 T23G5.2 T23G7.3 T23H2.3 T24A6.1 T24A6.16
T24A6.17 T24A6.2 T24A6.7 T24B8.7 T24C12.4 T24C4.3 T24D1.3 T24D5.3 T24D5.4 T24D5.5 T24D8.6 T24E12.10 T24E12.11 T24E12.12 T24E12.13 T24E12.2 T24F1.4 T24G10.2 T24H10.1 T24H10.4 T24H7.2 T24H7.8 T25B2.1 T25B2.3 T25B6.3
T25B6.5 T25B9.1 T25B9.11 T25B9.12 T25B9.3 T25B9.4 T25B9.6 T25B9.8 T25D1.1 T25D3.4 T25E12.14 T25E4.2 T25F10.1 T25F10.4 T25G12.1 T25G12.11 T25G12.2 T25G12.3 T25G12.6 T26A5.6 T26A8.4 T26C11.3 T26C11.4 T26C12.1 T26C12.3
T26C5.3 T26E3.6 T26E4.10 T26E4.3 T26E4.4 T26E4.7 T26E4.9 T26G10.4 T26H5.4 T26H5.9 T26H8.4 T26H8.5 T27A1.1 T27A1.2 T27A1.3 T27A10.2 T27A3.8 T27A8.2 T27C5.10 T27C5.12 T27E4.1 T27E4.5 T27E4.7 T27E7.1 T27E7.3
T27E7.4 T27E7.9 T27F6.1 T27F6.10 T27F6.6 T27F6.7 T28A11.13 T28A11.16 T28A11.22 T28A11.5 T28A8.2 T28A8.3 T28A8.4 T28A8.5 T28A8.6 T28A8.8 T28B11.1 T28B4.2 T28B8.3 T28B8.4 T28C12.1 T28C12.2 T28C6.11 T28C6.3 T28C6.5
T28D9.12 T28D9.4 T28F12.1 T28F4.1 T28F4.3 T28H10.2 T28H11.8 taap-1 tac-1 taf-10 taf-11.2 taf-12 taf-13 taf-3 taf-4 taf-5 taf-6.2 taf-7.2 taf-9 tag-115 tag-123 tag-124 tag-131 tag-138 tag-151
tag-18 tag-196 tag-209 tag-234 tag-250 tag-273 tag-275 tag-276 tag-278 tag-280 tag-307 tag-314 tag-321 tag-322 tag-325 tag-335 tag-344 tag-353 tag-4 tag-51 tag-52 tag-65 tag-97 tald-1 tam-1
tap-1 tasp-1 tat-2 tat-6 tax-2 tax-4 tba-4 tba-6 tbb-2 tbb-4 tbb-6 tbc-1 tbc-11 tbc-13 tbc-16 tbc-19 tbc-20 tbc-6 tbc-8 tbc-9 tbcb-1 tbcc-1 tbce-1 tbg-1 tbh-1
tbp-1 tbx-11 tbx-30 tbx-31 tbx-35 tbx-36 tbx-37 tbx-38 tbx-39 tbx-41 tbx-42 tbx-43 tcer-1 tct-1 tdc-1 tebp-1 teg-4 tes-1 tfbm-1 tftc-5 tgs-1 tgt-1 thn-5 thoc-1 thoc-2
thoc-5 thum-1 tiam-1 tiar-1 tif-1A tig-2 tig-3 timm-17B.2 tin-10 tin-13 tin-44 tin-9.1 tipn-1 tir-1 tkr-2 tmbi-4 tmd-2 tmed-1 tmed-10 tmed-12 tmed-3 tmem-131 tmem-184 tmem-189 tmem-218
tmem-24 tns-1 toca-1 toe-1 toe-2 tofu-4 tofu-5 toh-1 tol-1 tomm-20 tomm-40 tomm-7 tomm-70 top-3A tor-1 tpan-1 tpp-2 tps-2 tpst-1 tpst-2 tra-1 tra-3 trak-1 tram-1 trap-1
trap-2 trap-3 trap-4 trd-1 tre-3 tre-4 tre-5 tres-1 trh-1 tric-1B.2 trim-21 trm-1 trm-2A trmt-10C.1 trmt-10C.2 trp-4 trpa-1 trpa-2 trpl-2 trpl-3 trpl-4 trpp-1 trpp-3 trpp-5 trpp-6
trpp-8 trpp-9 trx-1 trx-2 trx-3 trx-4 trx-5 try-1 try-13 try-15 try-4 try-6 try-7 try-8 try-9 tsct-1 tsct-2 tsfm-1 tsp-1 tsp-10 tsp-11 tsp-12 tsp-14 tsp-15 tsp-18
tsp-19 tsp-2 tsp-3 tsp-4 tsp-5 ttbk-2.1 ttbk-2.2 ttbk-3 ttbk-4 ttbk-8.1 ttbk-8.2 ttc-1 ttc-36 ttc-39B ttc-4 ttll-11 ttll-15 ttm-2 ttn-1 ttr-11 ttr-12 ttr-14 ttr-2 ttr-20 ttr-21
ttr-23 ttr-27 ttr-29 ttr-33 ttr-37 ttr-40 ttr-44 ttr-47 ttr-48 ttr-49 ttr-5 ttr-52 ttr-53 ttr-55 ttr-7 ttr-9 ttx-1 ttyh-1 tub-2 twk-1 twk-11 twk-12 twk-13 twk-2 twk-3
twk-32 twk-36 twk-39 twk-4 twk-42 twk-43 twk-44 twk-46 twk-47 twk-49 twk-7 twnk-1 txbp-3 txdc-15 txdc-9 txl-1 txt-11 txt-12 txt-17 txt-18 txt-3 txt-5 txt-7 tyms-1 tyr-1
tyr-2 tyr-3 tyr-4 tyr-6 tyra-2 tyra-3 uba-1 uba-5 ubc-14 ubc-16 ubc-17 ubc-23 ubc-24 ubh-1 ubr-4 ubr-5 ubxn-1 ubxn-2 ubxn-4 ubxn-5 ubxn-6 ucp-4 ucr-11 ucr-2.1 ufbp-1
ufd-3 ufm-1 uggt-1 ugt-1 ugt-10 ugt-15 ugt-16 ugt-23 ugt-3 ugt-30 ugt-32 ugt-33 ugt-34 ugt-37 ugt-41 ugt-45 ugt-46 ugt-47 ugt-49 ugt-5 ugt-52 ugt-56 ugt-58 ugt-59 ugt-60
ugt-64 ugt-7 ugt-8 uig-1 ule-1 ule-2 ulp-1 umps-1 unc-1 unc-101 unc-103 unc-104 unc-13 unc-130 unc-16 unc-18 unc-22 unc-34 unc-36 unc-37 unc-39 unc-40 unc-41 unc-43 unc-44
unc-46 unc-49 unc-5 unc-52 unc-55 unc-57 unc-58 unc-6 unc-61 unc-63 unc-7 unc-70 unc-73 unc-75 unc-77 unc-78 unc-79 unc-8 unc-82 unc-83 unc-85 unc-9 unc-93 unc-96 uncp-18
ung-1 urm-1 usip-1 uso-1 usp-33 usp-4 usp-46 usp28 utp-14 utx-1 vab-1 vab-10 vab-15 vab-2 vab-23 vab-3 vab-7 vamp-7 vap-1 vav-1 VB0395L.1 VC27A7L.1 VC5.1 VC5.2 ven-1
vep-2 ver-1 vet-1 vet-6 VF13D12L.3 vglu-3 vha-10 vha-11 vha-16 vha-19 vha-4 vha-7 vhl-1 vig-1 viln-1 vit-4 vms-1 vpat-1 vpr-1 vps-11 vps-16 vps-22 vps-34 vps-35 vps-37
vps-39 vps-4 vps-50 vps-53 vps-60 vps-72 vps-8 vrp-1 vti-1 vwa-8 VZK822L.2 W01A8.2 W01B11.1 W01B6.4 W01B6.5 W01C8.1 W01C8.5 W01C9.1 W01C9.2 W01D2.3 W01F3.2 W02B12.12 W02B12.13 W02B12.16 W02B3.3
W02B3.7 W02B8.1 W02D3.4 W02D7.11 W02D7.12 W02D7.4 W02D7.5 W02D7.8 W02D7.9 W02D9.4 W02D9.8 W02H3.3 W02H5.1 W02H5.10 W02H5.12 W02H5.5 W02H5.9 W03A5.2 W03A5.4 W03B1.3 W03C9.8 W03D2.6 W03D2.9 W03D8.1 W03D8.11
W03D8.2 W03D8.5 W03D8.7 W03D8.8 W03F8.4 W03F9.1 W03G1.8 W03G9.10 W04A4.2 W04A4.3 W04A8.6 W04C9.2 W04C9.6 W04D2.4 W04E12.4 W04G3.5 W04G5.5 W04G5.8 W04G5.9 W04H10.2 W05B10.3 W05B5.1 W05E10.2 W05E10.5 W05G11.2
W06A7.2 W06A7.4 W06B4.1 W06D11.1 W06D11.2 W06D4.3 W06E11.1 W06F12.2 W06G6.11 W06G6.12 W06G6.17 W06G6.20 W06G6.21 W06H8.2 W06H8.4 W07A12.8 W07E11.1 W07G4.1 W07G4.2 W07G4.8 W08A12.3 W08D2.11 W08E12.5 W08E12.9 W08F4.11
W08F4.5 W08F4.7 W09B7.3 W09C2.10 W09C2.8 W09C2.9 W09C3.2 W09C3.3 W09C3.7 W09C5.1 W09D6.1 W09G12.10 W09G3.7 W09G3.8 W10D9.1 W10G11.19 W10G11.2 wac-1.1 wago-4 wago-5 wah-1 warf-1 wars-1 wbp-2 wdr-12
wdr-37 wdr-46 wdr-48 wdr-54 wdr-62 wdr-83 wht-2 wht-3 wht-6 wht-7 wrk-1 wrm-1 wrt-4 wrt-5 wrt-7 wrt-8 wshc-2 wshc-5 wve-1 xbp-1 xbx-1 xbx-5 xol-1 xpa-1 xpb-1
xpo-3 xpo-7 xrep-4 xrn-2 xtr-1 xtr-2 xxxp-1 Y102A11A.1 Y102A11A.2 Y105C5A.1273 Y105C5A.26 Y105C5A.508 Y105C5B.1413 Y105C5B.1418 Y105C5B.18 Y105C5B.5 Y105E8A.11 Y105E8A.27 Y105E8A.28 Y105E8A.29 Y105E8B.7 Y106G6A.4 Y106G6D.1 Y106G6D.2 Y106G6D.3
Y106G6D.4 Y106G6D.6 Y106G6E.4 Y106G6G.1 Y106G6G.4 Y106G6H.1 Y106G6H.13 Y106G6H.16 Y106G6H.8 Y108F1.5 Y10G11A.90 Y110A2AL.1 Y110A2AL.7 Y110A7A.15 Y110A7A.21 Y110A7A.9 Y111B2A.21 Y113G7A.16 Y113G7B.11 Y113G7B.12 Y113G7B.27 Y113G7C.1 Y116A8A.2 Y116A8A.4 Y116A8A.6
Y116A8A.7 Y116A8B.4 Y116A8C.20 Y116A8C.3 Y116A8C.37 Y116A8C.38 Y116A8C.44 Y116A8C.465 Y116A8C.49 Y116F11A.1 Y116F11B.2 Y116F11B.6 Y119C1B.3 Y11D7A.10 Y11D7A.5 Y11D7A.8 Y12A6A.1 Y13C8A.1 Y13C8A.4 Y14H12A.1 Y14H12A.2 Y15E3A.3 Y15E3A.5 Y17D7B.4 Y17D7C.1
Y17D7C.2 Y17D7C.6 Y17G7B.12 Y17G7B.17 Y17G7B.19 Y17G7B.22 Y17G7B.3 Y17G7B.8 Y17G9A.3 Y17G9B.8 Y18D10A.11 Y18D10A.21 Y18D10A.22 Y18D10A.26 Y18H1A.11 Y18H1A.15 Y18H1A.2 Y18H1A.9 Y19D10A.10 Y19D10A.2 Y19D10A.6 Y19D10B.4 Y1A5A.1 Y1A5A.2 Y20C6A.1
Y20F4.4 Y20F4.8 Y22D7AL.1 Y22D7AL.11 Y22D7AL.12 Y22D7AL.13 Y22D7AL.15 Y22D7AL.16 Y22D7AL.7 Y22D7AR.12 Y22D7AR.7 Y22F5A.11 Y23B4A.1 Y23H5B.3 Y23H5B.7 Y23H5B.8 Y24D9A.6 Y24D9A.7 Y24D9B.1 Y25C1A.13 Y25C1A.14 Y26D4A.17 Y26D4A.21 Y26D4A.3 Y26D4A.5
Y26E6A.2 Y26G10.1 Y26G10.4 Y26G10.5 Y27F2A.11 Y27F2A.9 Y2H9A.4 Y2H9A.6 Y32B12B.2 Y32B12B.8 Y32B12C.1 Y32B12C.3 Y32F6A.5 Y32G9A.5 Y34B4A.4 Y34B4A.7 Y34D9A.3 Y34D9A.8 Y36E3A.2 Y37A1A.2 Y37A1A.3 Y37A1A.4 Y37B11A.3 Y37D8A.19 Y37D8A.2
Y37D8A.25 Y37D8A.26 Y37D8A.3 Y37D8A.4 Y37D8A.5 Y37D8A.6 Y37D8A.8 Y37E11AL.1 Y37E11AL.5 Y37E11AM.2 Y37E11AM.3 Y37E11B.1 Y37E11B.2 Y37E11B.5 Y37E11B.7 Y37E3.19 Y37F4.5 Y37F4.6 Y37F4.7 Y37F4.8 Y37H2A.1 Y37H2A.11 Y37H2A.13 Y37H9A.5 Y38A10A.2
Y38C1AA.6 Y38C1AB.1 Y38C1AB.3 Y38C1AB.5 Y38C1AB.7 Y38C1BA.1 Y38C9B.3 Y38E10A.14 Y38E10A.2 Y38E10A.20 Y38E10A.22 Y38E10A.8 Y38F1A.1 Y38F1A.2 Y38F2AL.12 Y38F2AL.6 Y38F2AR.10 Y38F2AR.6 Y38H6C.15 Y38H6C.21 Y38H6C.24 Y38H8A.12 Y38H8A.2 Y38H8A.4 Y39A1A.10
Y39A1A.16 Y39A1A.2 Y39A1A.20 Y39A1A.27 Y39A1A.3 Y39A3A.2 Y39A3A.4 Y39A3B.3 Y39A3B.7 Y39B6A.25 Y39B6A.34 Y39B6A.37 Y39B6A.43 Y39C12A.9 Y39E4B.11 Y39F10A.2 Y39F10A.3 Y39F10C.1 Y39G10AL.1 Y39G10AR.15 Y39G8B.7 Y39G8C.2 Y39H10A.5 Y40A1A.1 Y40B10A.4
Y40B10B.1 Y40C5A.4 Y40C7B.4 Y40H4A.2 Y40H7A.10 Y40H7A.2 Y40H7A.3 Y40H7A.4 Y40H7A.9 Y41C4A.21 Y41C4A.22 Y41C4A.8 Y41C4A.9 Y41D4A.3 Y41D4A.4 Y41D4A.6 Y41D4B.17 Y41E3.19 Y41G9A.10 Y41G9A.6 Y42G9A.3 Y42H9AR.1 Y42H9AR.5 Y42H9B.3 Y43B11AL.1
Y43C5A.3 Y43C5A.4 Y43C5B.2 Y43C5B.3 Y43D4A.3 Y43D4A.4 Y43D4A.5 Y43D4A.6 Y43E12A.3 Y43F11A.1 Y43F11A.4 Y43F4B.10 Y43F8B.10 Y43F8B.11 Y43F8B.13 Y43F8B.15 Y43F8B.20 Y43F8B.22 Y43F8B.24 Y43F8B.25 Y43F8B.29 Y43F8B.9 Y43F8C.11 Y43F8C.16 Y43F8C.17
Y43F8C.18 Y43F8C.7 Y43F8C.9 Y43H11AL.1 Y44A6B.3 Y44A6D.1 Y44A6D.3 Y44A6D.5 Y44F5A.1 Y45F10B.12 Y45F10B.15 Y45F10B.8 Y45F10B.9 Y45F10C.1 Y45F10C.4 Y45F3A.1 Y45F3A.9 Y45G12B.2 Y45G12C.10 Y45G12C.11 Y45G5AL.1 Y45G5AM.6 Y46B2A.3 Y46D2A.1 Y46D2A.2
Y46G5A.14 Y46G5A.18 Y46G5A.29 Y46G5A.34 Y46G5A.36 Y46G5A.7 Y46G5A.8 Y46H3A.4 Y46H3C.5 Y46H3C.7 Y46H3D.8 Y47D3A.13 Y47D3A.5 Y47D3B.3 Y47D7A.11 Y47D7A.3 Y47D7A.6 Y47D9A.5 Y47G6A.14 Y47G6A.25 Y47G6A.3 Y47G6A.5 Y47G6A.7 Y47G6A.9 Y47H10A.4
Y47H9A.1 Y47H9C.1 Y47H9C.12 Y47H9C.15 Y47H9C.8 Y48A5A.3 Y48A6B.3 Y48A6B.8 Y48A6C.4 Y48A6C.6 Y48B6A.13 Y48C3A.1 Y48C3A.20 Y48G10A.1 Y48G1A.2 Y48G1C.13 Y48G1C.8 Y48G8AL.12 Y48G8AL.16 Y48G9A.11 Y48G9A.12 Y49E10.16 Y49E10.18 Y49E10.21 Y49E10.25
Y49E10.30 Y49E10.4 Y49F6B.2 Y49F6C.2 Y49G5A.1 Y4C6A.1 Y4C6A.4 Y4C6B.3 Y4C6B.4 Y50C1A.2 Y50D4A.3 Y50D4A.5 Y50D4B.1 Y50D4B.2 Y50D4B.4 Y50D4B.6 Y50D4B.7 Y50D4C.2 Y50D4C.5 Y50D4C.6 Y50D7A.13 Y50D7A.8 Y50E8A.1 Y50E8A.11 Y51A2A.16
Y51A2A.5 Y51A2B.2 Y51A2B.9 Y51A2D.13 Y51A2D.18 Y51A2D.21 Y51B9A.14 Y51B9A.5 Y51B9A.9 Y51F10.4 Y51H4A.1 Y51H4A.13 Y51H4A.16 Y51H4A.21 Y51H4A.22 Y51H4A.23 Y51H4A.25 Y51H4A.5 Y51H7BR.4 Y51H7BR.8 Y51H7C.1 Y51H7C.3 Y51H7C.8 Y52B11A.10 Y52B11A.20
Y52B11A.8 Y52E8A.1 Y52E8A.2 Y53C10A.6 Y53C12A.10 Y53C12A.11 Y53C12A.3 Y53F4A.2 Y53F4B.17 Y53F4B.23 Y53F4B.24 Y53F4B.27 Y53F4B.39 Y53F4B.43 Y53G8AL.3 Y53G8AM.6 Y53G8AM.7 Y53G8AR.5 Y53G8AR.9 Y53H1A.7 Y53H1B.2 Y53H1B.4 Y54E10A.6 Y54E10BL.3 Y54E2A.10
Y54E2A.4 Y54E2A.8 Y54E2A.9 Y54E5A.2 Y54E5A.5 Y54F10AL.1 Y54F10AM.8 Y54F10BM.12 Y54F10BM.13 Y54F10BM.20 Y54F10BM.3 Y54F10BM.6 Y54F10BM.9 Y54G11A.17 Y54G11A.3 Y54G11A.4 Y54G2A.10 Y54G2A.12 Y54G2A.19 Y54G2A.21 Y54G2A.26 Y54G2A.28 Y54G2A.38 Y54G2A.44 Y54G2A.45
Y54G2A.49 Y54G2A.52 Y54G9A.7 Y54H5A.2 Y55B1AL.1 Y55D5A.1 Y55F3AM.13 Y55F3AM.5 Y55F3BR.11 Y55F3BR.7 Y55F3C.13 Y55F3C.9 Y55H10A.2 Y56A3A.2 Y56A3A.22 Y56A3A.33 Y57A10A.24 Y57A10A.29 Y57A10A.3 Y57A10A.4 Y57A10A.5 Y57A10A.7 Y57A10B.2 Y57A10C.11 Y57A10C.8
Y57A10C.9 Y57E12B.4 Y57G11A.4 Y57G11B.2 Y57G11C.1143 Y57G11C.18 Y57G11C.23 Y57G11C.30 Y57G11C.31 Y57G11C.43 Y57G11C.46 Y57G11C.48 Y57G11C.499 Y57G11C.5 Y57G11C.7 Y57G7A.1 Y57G7A.11 Y57G7A.6 Y58A7A.2 Y58A7A.4 Y59A8B.19 Y59A8B.24 Y59A8B.26 Y59A8B.8 Y59E9AL.36
Y59E9AR.1 Y59E9AR.10 Y59E9AR.7 Y59E9AR.8 Y59E9AR.9 Y59H11AM.4 Y5F2A.3 Y5H2A.1 Y5H2B.3 Y60A3A.21 Y60A3A.25 Y60A3A.8 Y60C6A.1 Y60C6A.2 Y61A9LA.10 Y61A9LA.4 Y62E10A.13 Y62E10A.20 Y62E10A.3 Y62E10A.6 Y62F5A.9 Y62H9A.1 Y62H9A.10 Y62H9A.12 Y62H9A.14
Y62H9A.2 Y62H9A.8 Y64G10A.1 Y64G10A.7 Y64H9A.2 Y65A5A.24 Y65B4A.2 Y65B4A.4 Y65B4A.9 Y65B4BL.6 Y66C5A.1 Y66C5A.2 Y66D12A.10 Y66D12A.11 Y66D12A.13 Y66D12A.30 Y66D12A.6 Y66D12A.7 Y67A10A.11 Y67D8B.1 Y67D8C.6 Y68A4A.10 Y68A4A.13 Y69A2AR.12 Y69A2AR.14
Y69A2AR.16 Y69A2AR.22 Y69A2AR.23 Y69A2AR.32 Y69E1A.1 Y69E1A.4 Y69E1A.8 Y69H2.10 Y6B3B.1 Y6B3B.3 Y6B3B.9 Y6D1A.1 Y6D1A.2 Y6E2A.1 Y6E2A.4 Y6E2A.5 Y6E2A.7 Y6G8.14 Y6G8.15 Y6G8.5 Y6G8.8 Y6G8.9 Y70C5A.4 Y70C5B.1 Y70C5C.1
Y71A12B.11 Y71A12B.24 Y71A12B.25 Y71F9AL.12 Y71F9AL.2 Y71F9AL.7 Y71F9AL.8 Y71F9AL.9 Y71F9AM.8 Y71F9B.6 Y71F9B.9 Y71G12A.4 Y71G12B.17 Y71G12B.18 Y71G12B.27 Y71G12B.30 Y71G12B.35 Y71H2AL.2 Y71H2AM.1 Y71H2AM.14 Y71H2AM.6 Y71H2B.11 Y71H2B.2 Y72A10A.1 Y73B3A.16
Y73B3A.18 Y73B3A.4 Y73B3A.7 Y73B3A.9 Y73B3B.3 Y73B6BL.12 Y73B6BL.20 Y73B6BL.23 Y73B6BL.27 Y73B6BL.29 Y73B6BL.31 Y73B6BL.44 Y73C8B.2 Y73C8B.5 Y73C8C.10 Y73C8C.12 Y73C8C.8 Y73E7A.1 Y73E7A.3 Y73E7A.6 Y73E7A.8 Y73F4A.1 Y73F4A.3 Y73F8A.1159 Y73F8A.15
Y73F8A.20 Y73F8A.22 Y73F8A.35 Y74C10AL.2 Y75B12B.10 Y75B12B.11 Y75B12B.13 Y75B7AR.1 Y75B7B.1 Y75B7B.2 Y75B8A.18 Y75B8A.19 Y75B8A.33 Y75B8A.34 Y75B8A.6 Y75B8A.7 Y75D11A.2 Y75D11A.6 Y76G2A.2 Y77E11A.3 Y77E11A.7 Y79H2A.12 Y79H2A.2 Y79H2A.3 Y79H2A.4
Y7A5A.13 Y7A5A.3 Y7A5A.6 Y7A5A.8 Y7A5A.9 Y7A9A.1 Y80D3A.8 Y81B9A.2 Y81G3A.2 Y81G3A.4 Y82E9BL.1 Y82E9BL.18 Y82E9BL.19 Y82E9BL.2 Y82E9BL.6 Y82E9BR.1 Y82E9BR.10 Y82E9BR.17 Y82E9BR.5 Y82E9BR.6 Y87G2A.1 Y87G2A.18 Y87G2A.19 Y87G2A.20 Y92H12A.2
Y92H12BL.1 Y92H12BL.4 Y92H12BM.1 Y92H12BR.2 Y92H12BR.4 Y94A7B.11 Y94H6A.3 Y94H6A.5 Y94H6A.7 Y95D11A.3 Y97E10AL.1 Y97E10AR.2 Y97E10AR.3 Y97E10AR.4 Y97E10AR.6 Y97E10AR.8 Y9C9A.16 Y9C9A.17 Y9D1A.2 yars-1 yif-1 yju-2 zag-1 ZC116.1 ZC13.10
ZC13.2 ZC15.3 ZC15.5 ZC155.4 ZC168.2 ZC178.2 ZC190.10 ZC190.2 ZC190.5 ZC190.7 ZC190.8 ZC196.1 ZC196.2 ZC196.3 ZC196.4 ZC196.8 ZC204.17 ZC204.6 ZC21.6 ZC239.13 ZC239.14 ZC239.4 ZC247.1 ZC250.2 ZC250.5
ZC262.4 ZC262.5 ZC266.1 ZC302.3 ZC308.4 ZC328.5 ZC334.7 ZC373.5 ZC376.8 ZC412.9 ZC416.2 ZC434.3 ZC434.4 ZC434.8 ZC443.1 ZC443.4 ZC443.7 ZC449.1 ZC449.4 ZC449.7 ZC455.1 ZC477.10 ZC487.1 ZC487.3 ZC513.14
ZC513.2 ZC518.4 ZC53.2 ZC53.4 ZC84.7 zeel-1 zfh-2 zfp-2 zfyv-19 zhit-2 zhp-2 zhp-3 zif-1 zig-1 zig-10 zig-11 zig-13 zig-2 zig-3 zig-4 zig-5 zig-6 zig-7 zig-8 zim-2
zim-3 zip-2 zip-4 zip-6 zip-9 zipt-1 zipt-13 zipt-15 zipt-17 zipt-2.4 zipt-7.1 ZK1010.10 ZK1010.5 ZK1010.6 ZK1010.8 ZK105.11 ZK105.3 ZK105.5 ZK105.6 ZK105.8 ZK1053.2 ZK1053.7 ZK1055.2 ZK1055.5 ZK1055.6
ZK1058.9 ZK1067.3 ZK1098.2 ZK1098.6 ZK1098.9 ZK112.3 ZK1127.13 ZK1127.5 ZK1127.6 ZK1128.3 ZK1193.4 ZK1225.4 ZK1236.1 ZK1236.5 ZK1240.11 ZK1240.2 ZK1240.5 ZK1240.6 ZK1240.9 ZK1248.15 ZK1248.17 ZK1248.19 ZK1251.3 ZK1290.10 ZK1290.7
ZK1307.1 ZK1307.7 ZK1307.9 ZK131.11 ZK1320.11 ZK1320.2 ZK1320.5 ZK1320.7 ZK1320.9 ZK1321.4 ZK154.4 ZK154.5 ZK154.6 ZK177.2 ZK177.3 ZK180.5 ZK180.6 ZK185.1 ZK185.2 ZK185.4 ZK185.5 ZK218.1 ZK218.8 ZK228.10 ZK228.13
ZK262.19 ZK262.20 ZK265.7 ZK285.2 ZK287.1 ZK287.4 ZK287.7 ZK353.2 ZK353.3 ZK353.4 ZK353.5 ZK353.9 ZK354.6 ZK354.8 ZK380.5 ZK381.58 ZK418.10 ZK418.13 ZK418.6 ZK418.7 ZK470.14 ZK470.6 ZK484.3 ZK484.7 ZK512.1
ZK512.11 ZK512.2 ZK512.4 ZK512.8 ZK546.2 ZK546.4 ZK546.5 ZK563.2 ZK593.2 ZK6.6 ZK6.8 ZK616.1 ZK616.8 ZK632.12 ZK632.2 ZK632.4 ZK637.14 ZK637.15 ZK637.4 ZK643.2 ZK643.5 ZK643.6 ZK643.7 ZK662.5 ZK662.6
ZK666.12 ZK666.15 ZK666.2 ZK673.1 ZK673.11 ZK673.2 ZK673.4 ZK673.5 ZK675.4 ZK678.3 ZK682.7 ZK688.1 ZK688.10 ZK688.11 ZK688.4 ZK688.5 ZK697.1 ZK697.14 ZK697.3 ZK697.8 ZK742.3 ZK742.4 ZK742.6 ZK757.1 ZK757.10
ZK783.3 ZK783.6 ZK792.5 ZK792.7 ZK795.2 ZK795.3 ZK809.5 ZK809.9 ZK813.1 ZK813.6 ZK816.1 ZK816.3 ZK822.1 ZK829.1 ZK84.4 ZK856.14 ZK858.2 ZK858.6 ZK858.8 ZK863.1 ZK892.3 ZK896.4 ZK899.2 ZK899.3 ZK899.5
ZK899.7 ZK909.3 ZK909.6 ZK909.7 ZK930.4 ZK938.10 ZK945.7 ZK973.11 ZK973.8 ZK994.6 zmp-4 zmp-5 zmp-6 znf-236 znf-598 znfx-1 ztf-11 ztf-17 ztf-18 ztf-2 ztf-22 ztf-28 ztf-3 ztf-31 ztf-7
ztf-8 ztf-9 zwl-1 zyg-1 zyg-11 zyg-9

Transcription factor: ceh-5 (Homeobox protein ceh-5)
